response to glucagon
Mus musculus, Gene Ontology annotations

Any process that results in a change in state or activity of a cell or an organism (in terms of movement, secretion, enzyme production, gene expression, etc.) as a result of a glucagon stimulus.

Identifier: GO:0033762
Synonyms: response to glucagon stimulus
Parent terms: is a response to peptide hormone
Child terms with annotated genes: cellular response to glucagon stimulus (12)
Aspect: biological process
Evidence codes: IEA electronic annotation; IMP mutant phenotype; ISO sequence orthology

Genes annotated directly (6):
- Cyc1 (cytochrome c-1): involved in, ISO; IEA
- mt-Cytb (cytochrome b, mitochondrial): involved in, ISO; IEA
- Creb1 (cAMP responsive element binding protein 1): involved in, IMP PMID:20852621
- Cry1 (cryptochrome circadian regulator 1): involved in, IMP PMID:20852621
- Cdo1 (cysteine dioxygenase 1, cytosolic): involved in, ISO; IEA
- Hmga1 (high mobility group AT-hook 1): acts upstream of or within, IMP PMID:19460132

Genes annotated directly: involved in, IEA (4):
- Hmgcs2 (3-hydroxy-3-methylglutaryl-Coenzyme A synthase 2)
- Ccna2 (cyclin A2)
- Cps1 (carbamoyl-phosphate synthetase 1)
- Srebf1 (sterol regulatory element binding transcription factor 1)

Further genes annotated to more specific terms (11):
- Pck1 (phosphoenolpyruvate carboxykinase 1, cytosolic)
- Adcy8 (adenylate cyclase 8)
- Glp2r (glucagon-like peptide 2 receptor)
- Gcg (glucagon)
- Prkaca (protein kinase, cAMP dependent, catalytic, alpha)
- Gnas (GNAS complex locus)
- Got1 (glutamic-oxaloacetic transaminase 1, soluble)
- Gcgr (glucagon receptor)
- Ass1 (argininosuccinate synthetase 1)
- Glp1r (glucagon-like peptide 1 receptor)
- Prkar1a (protein kinase, cAMP dependent regulatory, type I, alpha)
